Organism: Rattus norvegicus
Source: Rat Genome Database, Mammalian Phenotype annotations

Genes whose perturbation gives this phenotype (1):
- Wfs1 (wolframin ER transmembrane glycoprotein): PMID:28860598

Further genes annotated to more specific terms (3):
Nr4a1, Pclo, Pink1

Phenotype: abnormal brainstem morphology
any structural anomaly of the stalk-like part of the brain that comprises the midbrain (aka mesencephalon), the pons (aka pons Varolii), and the medulla oblongata, and connects the cerebral hemispheres with the cervical spinal cord
Identifier: MP:0005277
Synonyms: abnormal brain stem morphology; abnormal truncus encephali morphology
Parent terms: is a abnormal brain morphology
Child terms with annotated genes: abnormal pons morphology (1); abnormal midbrain morphology (2)
